Organism: Homo sapiens
Source: Probes & Drugs

Targets (4):
- ALDH1A1 (aldehyde dehydrogenase 1 family member A1): biochemical pActivity 4.4
- GAA (alpha glucosidase): biochemical pActivity 5.05
- HTT (huntingtin): biochemical pActivity 6.25
- PKM (pyruvate kinase M1/2): biochemical pActivity 4.9

Compound: WAY-311112
